HES7 (Homo sapiens): relations recorded in curated interaction databases

HES7 interacts with H4C1 (BioGRID) [PMID 30804502]; H4C11 (BioGRID) [PMID 30804502]; H4C12 (BioGRID) [PMID 30804502]; H4C13 (BioGRID) [PMID 30804502]; H4C14 (BioGRID) [PMID 30804502]; H4C15 (BioGRID) [PMID 30804502]; H4C16 (BioGRID) [PMID 30804502]; H4C2 (BioGRID) [PMID 30804502]; H4C3 (BioGRID) [PMID 30804502]; H4C4 (BioGRID) [PMID 30804502]; H4C5 (BioGRID) [PMID 30804502]; H4C6 (BioGRID) [PMID 30804502]; H4C8 (BioGRID) [PMID 30804502]; H4C9 (BioGRID) [PMID 30804502]; HNRNPH1 (BioGRID) [PMID 26760575]; OSTF1 (BioGRID) [PMID 32296183]; PIH1D2 (IntAct/BioGRID) [PMID 32296183]; PRPF31 (IntAct/BioGRID) [PMID 32296183]; QARS1 (IntAct/BioGRID) [PMID 32296183]; RIGI (BioGRID) [PMID 32513696]; TCEA2 (IntAct/BioGRID) [PMID 32296183]; TCEANC (IntAct/BioGRID) [PMID 32296183].